cAMP transport (GO:0070730)
Homo sapiens, miEAA, GO Annotations indirect mature

microRNAs (71):
hsa-let-7a-3p, hsa-let-7b-3p, hsa-let-7f-1-3p, hsa-miR-1-3p, hsa-miR-105-5p, hsa-miR-1199-3p, hsa-miR-1224-3p, hsa-miR-1226-5p, hsa-miR-1229-3p, hsa-miR-125b-5p, hsa-miR-1273h-3p, hsa-miR-1277-5p, hsa-miR-129-5p, hsa-miR-1304-5p, hsa-miR-1343-5p, hsa-miR-155-5p, hsa-miR-16-5p, hsa-miR-185-3p, hsa-miR-185-5p, hsa-miR-188-5p, hsa-miR-1914-3p, hsa-miR-23b-3p, hsa-miR-2467-3p, hsa-miR-300, hsa-miR-3150a-3p,
hsa-miR-3166, hsa-miR-3175, hsa-miR-3184-5p, hsa-miR-324-5p, hsa-miR-3622a-3p, hsa-miR-3622b-3p, hsa-miR-381-3p, hsa-miR-3924, hsa-miR-423-5p, hsa-miR-4254, hsa-miR-4306, hsa-miR-4308, hsa-miR-4323, hsa-miR-4644, hsa-miR-4666a-3p, hsa-miR-4675, hsa-miR-4741, hsa-miR-4758-3p, hsa-miR-4771, hsa-miR-491-5p, hsa-miR-499b-5p, hsa-miR-5194, hsa-miR-610, hsa-miR-634, hsa-miR-6510-5p,
hsa-miR-6731-5p, hsa-miR-6734-5p, hsa-miR-6738-5p, hsa-miR-6763-5p, hsa-miR-6805-5p, hsa-miR-6820-5p, hsa-miR-6825-5p, hsa-miR-6834-5p, hsa-miR-6846-5p, hsa-miR-6848-5p, hsa-miR-7-1-3p, hsa-miR-7-2-3p, hsa-miR-766-3p, hsa-miR-7853-5p, hsa-miR-8064, hsa-miR-8085, hsa-miR-873-3p, hsa-miR-935, hsa-miR-939-5p, hsa-miR-98-3p, hsa-miR-98-5p
